microRNA set: carbohydrate catabolic process (GO:0016052)
Species: Homo sapiens
Database: miEAA, GO Annotations indirect mature

microRNAs (6):
hsa-miR-331-3p, hsa-miR-34b-3p, hsa-miR-193b-3p, hsa-miR-222-3p, hsa-miR-192-5p, hsa-miR-26b-5p
